# protein catabolic process

Organism: Homo sapiens
Source: Harmonizome dataset GO Biological Process Annotations 2025
Set type: biological process
Association: gene-biological process associations from curated gene annotations
Measurement: association by literature curation

The chemical reactions and pathways resulting in the breakdown of a protein by the destruction of the native, active configuration, with or without the hydrolysis of peptide bonds. (Gene Ontology, GO_0030163)

Genes (108):
- ACD (ACD shelterin complex subunit and telomerase recruitment factor)
- ADAMTS12 (ADAM metallopeptidase with thrombospondin type 1 motif 12)
- ADAMTS7 (ADAM metallopeptidase with thrombospondin type 1 motif 7)
- AFG1L (AFG1 like ATPase)
- AFG3L2 (AFG3 like matrix AAA peptidase subunit 2)
- APOC2 (apolipoprotein C2)
- ATE1 (arginyltransferase 1)
- BAG6 (BAG cochaperone 6)
- BNIP3 (BCL2 interacting protein 3)
- BNIP3L (BCL2 interacting protein 3 like)
- CAPN2 (calpain 2)
- CAPN3 (calpain 3)
- CASP3 (caspase 3)
- CASP7 (caspase 7)
- CASP8 (caspase 8)
- CEACAM1 (CEA cell adhesion molecule 1)
- CELA2A (chymotrypsin like elastase 2A)
- CHEK2 (checkpoint kinase 2)
- CLN5 (CLN5 lysosomal BMP synthase)
- CLN6 (CLN6 transmembrane ER protein)
- CLN8 (CLN8 transmembrane ER and ERGIC protein)
- CLPP (caseinolytic mitochondrial matrix peptidase proteolytic subunit)
- CLPX (caseinolytic mitochondrial matrix peptidase chaperone subunit X)
- CPA2 (carboxypeptidase A2)
- CTRL (chymotrypsin like)
- CTSB (cathepsin B)
- CTSC (cathepsin C)
- CTSD (cathepsin D)
- CTSF (cathepsin F)
- CTSH (cathepsin H)
- CTSK (cathepsin K)
- CTSL (cathepsin L)
- CTSO (cathepsin O)
- CTSS (cathepsin S)
- CTSV (cathepsin V)
- CTSW (cathepsin W)
- CTSZ (cathepsin Z)
- CUL4B (cullin 4B)
- DAB2IP (DAB2 interacting protein)
- DDB1 (damage specific DNA binding protein 1)
- DDI1 (DDI proteasomal shuttling factor 1)
- DDI2 (DDI proteasomal shuttling factor 2)
- DENND3 (DENN domain containing 3)
- DTX4 (deltex E3 ubiquitin ligase 4)
- ELANE (elastase, neutrophil expressed)
- FBXO17 (F-box protein 17)
- FBXO2 (F-box protein 2)
- FBXO27 (F-box protein 27)
- FBXO44 (F-box protein 44)
- FBXO6 (F-box protein 6)
- GLB1 (galactosidase beta 1)
- GLMN (glomulin)
- GZMA (granzyme A)
- GZMB (granzyme B)
- HSP90AA1 (heat shock protein 90 alpha family class A member 1)
- HSPA8 (heat shock protein family A (Hsp70) member 8)
- HTRA2 (HtrA serine peptidase 2)
- IDE (insulin degrading enzyme)
- LAMP2 (lysosome associated membrane protein 2)
- LGMN (legumain)
- LONP1 (lon peptidase 1, mitochondrial)
- LRSAM1 (leucine rich repeat and sterile alpha motif containing 1)
- MAGEA2 (MAGE family member A2)
- MAGEC2 (MAGE family member C2)
- MALT1 (MALT1 paracaspase)
- MANBA (mannosidase beta)
- MARCHF6 (membrane associated ring-CH-type finger 6)
- MDM2 (MDM2 proto-oncogene)
- MMP14 (matrix metallopeptidase 14)
- NCCRP1 (NCCRP1, F-box associated domain containing)
- NEU2 (neuraminidase 2)
- NEU4 (neuraminidase 4)
- NGLY1 (N-glycanase 1)
- NR1D1 (nuclear receptor subfamily 1 group D member 1)
- OGA (O-GlcNAcase)
- PCSK9 (proprotein convertase subtilisin/kexin type 9)
- PISD (phosphatidylserine decarboxylase)
- PMAIP1 (phorbol-12-myristate-13-acetate-induced protein 1)
- PPT1 (palmitoyl-protein thioesterase 1)
- PRKCA (protein kinase C alpha)
- PRKN (parkin RBR E3 ubiquitin protein ligase)
- PRPF19 (pre-mRNA processing factor 19)
- PRSS16 (serine protease 16)
- PSMA6 (proteasome 20S subunit alpha 6)
- PSMA8 (proteasome 20S subunit alpha 8)
- PSMB1 (proteasome 20S subunit beta 1)
- RAB12 (RAB12, member RAS oncogene family)
- RAB7A (RAB7A, member RAS oncogene family)
- RIPK1 (receptor interacting serine/threonine kinase 1)
- RNF123 (ring finger protein 123)
- RNF41 (ring finger protein 41)
- RNF5 (ring finger protein 5)
- RSPRY1 (ring finger and SPRY domain containing 1)
- SIAH1 (siah E3 ubiquitin protein ligase 1)
- SLC6A7 (solute carrier family 6 member 7)
- SOCS6 (suppressor of cytokine signaling 6)
- SPATA18 (spermatogenesis associated 18)
- SQSTM1 (sequestosome 1)
- STT3B (STT3 oligosaccharyltransferase complex catalytic subunit B)
- TCIRG1 (T cell immune regulator 1, ATPase H+ transporting V0 subunit a3)
- TRIM21 (tripartite motif containing 21)
- TRIM24 (tripartite motif containing 24)
- UBE2Z (ubiquitin conjugating enzyme E2 Z)
- UCHL1 (ubiquitin C-terminal hydrolase L1)
- UCHL3 (ubiquitin C-terminal hydrolase L3)
- UTP25 (UTP25 small subunit processome component)
- VCP (valosin containing protein)
- YME1L1 (YME1 like 1 ATPase)

Link: http://amigo.geneontology.org/amigo/term/GO:0030163
